endoplasmic reticulum mannose trimming
Dictyostelium discoideum, Gene Ontology annotations

Any protein alpha-1,2-demannosylation that takes place in the endoplasmic reticulum quality control compartment (ERQC).

Identifier: GO:1904380
Synonyms: ER mannose trimming; ER protein alpha-1,2-demannosylation; protein alpha-1,2-demannosylation in endoplasmic reticulum; protein alpha-1,2-demannosylation in endoplasmic reticulum quality control compartment; protein alpha-1,2-demannosylation in ER; protein alpha-1,2-demannosylation in ER quality control compartment
Parent terms: is a protein alpha-1,2-demannosylation
Aspect: biological process
Evidence codes: IEA electronic annotation

Genes annotated directly (1):
- DDB_G0277051 (glycoside hydrolase family 47 protein): involved in, IEA
